Mixed mesoderm, Embryos
Mus musculus, singleCellBase

Papers: A single-cell molecular map of Mouse gastrulation and early organogenesis
Tissue: Embryos

Markers, PMID 30787436 (1):
- Osr1 (odd-skipped related transcription factor 1)
